Organism: Homo sapiens
Source: Harmonizome dataset COMPARTMENTS Text-mining Protein Localization Evidence Scores
Set type: cellular component
Association: protein-cellular component associations from automated text-mining of biomedical literature
Measurement: association by text-mining

Genes (15):
- CDK9 (cyclin dependent kinase 9)
- NSMF (NMDA receptor synaptonuclear signaling and neuronal migration factor)
- SETD2 (SET domain containing 2, histone lysine methyltransferase)
- H2BC26 (H2B clustered histone 26)
- H2BC9 (H2B clustered histone 9)
- H2BC18 (H2B clustered histone 18)
- H2BC5 (H2B clustered histone 5)
- H2BC7 (H2B clustered histone 7)
- H2BC4 (H2B clustered histone 4)
- H2BC1 (H2B clustered histone 1)
- H3-7 (H3.7 histone (putative))
- H3-3A (H3.3 histone A)
- H3-3B (H3.3 histone B)
- CDK4 (cyclin dependent kinase 4)
- RNGTT (RNA guanylyltransferase and 5'-phosphatase)

Set: dimeric positive transcription elongation factor complex b
A positive transcription elongation factor complex b that comprises two subunits; an example is the budding yeast complex containing Svg1p (also called Bur1p) and Bur2p. (Gene Ontology, GO_0070691)
